positive regulation of synaptic plasticity
Canis lupus familiaris, Gene Ontology annotations

A process that increases synaptic plasticity, the ability of synapses to change as circumstances require. They may alter function, such as increasing or decreasing their sensitivity, or they may increase or decrease in actual numbers.

Identifier: GO:0031915
Synonyms: up regulation of synaptic plasticity; up-regulation of synaptic plasticity; upregulation of synaptic plasticity
Parent terms: is a regulation of synaptic plasticity
Aspect: biological process
Evidence codes: IEA electronic annotation

Genes annotated directly: involved in, IEA (5):
ANAPC2, CDC20, CPLX2, EPHB2, NEUROD2
